cyclin binding
Aspergillus nidulans FGSC A4, Gene Ontology annotations

Binding to cyclins, proteins whose levels in a cell varies markedly during the cell cycle, rising steadily until mitosis, then falling abruptly to zero. As cyclins reach a threshold level, they are thought to drive cells into G2 phase and thus to mitosis.

Identifier: GO:0030332
Parent terms: is a protein binding
Aspect: molecular function
Evidence codes: IBA biological aspect of ancestor; IEA electronic annotation

Genes annotated directly (3):
- ANIA_02961 (HECT-type E3 ubiquitin transferase): enables, IBA
- ANIA_08013 (anaphase promoting complex subunit CDC23): enables, IEA
- nap1 (histone chaperone NAP1): enables, IEA
